Organism: Homo sapiens
Source: miEAA, NPInter precursor

microRNAs (1):
- hsa-mir-320a

microRNA set: MT-ND4
